Organism: Homo sapiens
Source: Harmonizome dataset HMDB Metabolites of Enzymes
Set type: metabolite
Association: protein-metabolite associations by manual literature curation
Measurement: association by literature curation

Genes (34):
- P4HB (prolyl 4-hydroxylase subunit beta)
- APOA1 (apolipoprotein A1)
- PNLIP (pancreatic lipase)
- CETP (cholesteryl ester transfer protein)
- DGAT2 (diacylglycerol O-acyltransferase 2)
- MOGAT1 (monoacylglycerol O-acyltransferase 1)
- PNPLA4 (patatin like domain 4, phospholipase and triacylglycerol lipase)
- LIPF (lipase F, gastric type)
- MOGAT2 (monoacylglycerol O-acyltransferase 2)
- PLB1 (phospholipase B1)
- PNLIPRP2 (pancreatic lipase related protein 2 (gene/pseudogene))
- CD36 (CD36 molecule (CD36 blood group))
- CES1 (carboxylesterase 1)
- APOC3 (apolipoprotein C3)
- CEL (carboxyl ester lipase)
- PNPLA3 (patatin like domain 3, 1-acylglycerol-3-phosphate O-acyltransferase)
- LPL (lipoprotein lipase)
- APOE (apolipoprotein E)
- CPT1B (carnitine palmitoyltransferase 1B)
- CPT2 (carnitine palmitoyltransferase 2)
- APOA5 (apolipoprotein A5)
- APOA4 (apolipoprotein A4)
- MOGAT3 (monoacylglycerol O-acyltransferase 3)
- SLC27A1 (solute carrier family 27 member 1)
- LIPC (lipase C, hepatic type)
- MGLL (monoglyceride lipase)
- CPT1A (carnitine palmitoyltransferase 1A)
- LIPA (lipase A, lysosomal acid type)
- DGAT1 (diacylglycerol O-acyltransferase 1)
- MTTP (microsomal triglyceride transfer protein)
- LIPG (lipase G, endothelial type)
- PNLIPRP1 (pancreatic lipase related protein 1)
- LIPE (lipase E, hormone sensitive type)
- APOB (apolipoprotein B)

Set: TG(24:1(15Z)/22:4(7Z,10Z,13Z,16Z)/22:6(4Z,7Z,10Z,13Z,16Z,19Z))
Link: http://www.hmdb.ca/metabolites/HMDB52267
